purine nucleobase transmembrane transporter activity
Bos taurus, Gene Ontology annotations

Enables the transfer of purine nucleobases, one of the two classes of nitrogen-containing ring compounds found in DNA and RNA, from one side of a membrane to the other.

Identifier: GO:0005345
Synonyms: purine base transmembrane transporter activity
Parent terms: is a nucleobase transmembrane transporter activity
Child terms with annotated genes: adenine transmembrane transporter activity (3); guanine transmembrane transporter activity (4); pyrimidine- and adenosine-specific:sodium symporter activity (3)
Aspect: molecular function
Evidence codes: IEA electronic annotation

Genes annotated directly (1):
- SLC28A2 (solute carrier family 28 member 2): enables, IEA

Further genes annotated to more specific terms (5):
SLC28A3, SLC29A1, SLC29A2, SLC29A3, SLC43A3
